# syndromic X-linked intellectual disability Siderius type

Organism: Xenopus tropicalis
Source: Alliance of Genome Resources disease annotations
Evidence codes: IEA electronic annotation

A syndromic X-linked intellectual disability characterized by mild to moderate intellectual disability, long face and a broad nasal tip with in some cases cleft lip/palate, preaxial polydactyly and cryptorchidism that has material basis in mutation in the PHF8 gene on chromosome Xp11.22.

Associated genes (1):
- phf8 (PHD finger protein 8): implicated via orthology, IEA based on PHF8 (Hsa), Phf8 (Mmu)

Identifier: DOID:0060812
Synonyms: MRXSSD; PHF8-related condition; Siderius Hamel syndrome; Siderius X-linked mental retardation syndrome; syndromic X-linked intellectual developmental disorder, Siderius type; syndromic X-linked mental retardation, Siderius type
Parent terms: is a syndromic X-linked intellectual disability; is a X-linked recessive disease; is a syndrome
